GFOD1
Homo sapiens, miEAA, miRTarBase mature

microRNAs (9):
- hsa-miR-215-5p
- hsa-miR-100-5p
- hsa-miR-484
- hsa-miR-1276
- hsa-miR-24-3p
- hsa-miR-9-5p
- hsa-miR-130b-3p
- hsa-miR-19b-3p
- hsa-miR-26b-5p
